trigeminal V motor nucleus
Mus musculus, Alliance of Genome Resources curated wild-type expression

Identifier: EMAPA:35882
Parent terms: is a trigeminal nucleus
Aspect: anatomical structure

Genes expressed here (25):
- Avil (advillin): (TS27, RNA in situ) PMID:18160648
- Calca (calcitonin/calcitonin-related polypeptide, alpha): (TS27, immunohistochemistry) PMID:16040009
- Cbln2 (cerebellin 2 precursor protein): (TS28, RNA in situ) PMID:16930405
- Chat (choline O-acetyltransferase): (TS28, immunohistochemistry) PMID:14585981; (TS28, RNA in situ) PMID:25071457
- Clu (clusterin): (TS28, RNA in situ) PMID:18620027
- Cntn6 (contactin 6): (TS27, RNA in situ) PMID:10717476; (TS28, RNA in situ) PMID:10717476
- Cygb (cytoglobin): (TS28, RNA in situ) PMID:16899760
- Cyp17a1 (cytochrome P450, family 17, subfamily a, polypeptide 1): (TS28, immunohistochemistry) PMID:7588260; (TS27, immunohistochemistry) PMID:7588260
- Dpp9 (dipeptidylpeptidase 9): (TS27, immunohistochemistry) PMID:28887018; (TS27, RNA in situ) PMID:28887018
- Flt3 (FMS-like tyrosine kinase 3): (TS28, RNA in situ) PMID:7917833
- Fstl1 (follistatin-like 1): (TS28, RNA in situ) PMID:19595790
- Ina (internexin neuronal intermediate filament protein, alpha): (TS28, RNA in situ) PMID:7720210
- Nefh (neurofilament, heavy polypeptide): (TS28, RNA in situ) PMID:7720210; (TS27, RNA in situ) PMID:7720210
- Nefl (neurofilament, light polypeptide): (TS27, RNA in situ) PMID:7720210; (TS28, RNA in situ) PMID:7720210
- Nefm (neurofilament, medium polypeptide): (TS28, RNA in situ) PMID:7720210; (TS27, RNA in situ) PMID:7720210
- Nr3c2 (nuclear receptor subfamily 3, group C, member 2): (TS28, immunohistochemistry) PMID:11338179; (TS27, immunohistochemistry) PMID:11338179
- Prmt8 (protein arginine N-methyltransferase 8): (TS28, RNA in situ) PMID:17512914; (TS28, immunohistochemistry) PMID:19576965
- Prph (peripherin): (TS27, RNA in situ) PMID:7720210; (TS28, RNA in situ) PMID:7720210
- Prss12 (serine protease 12 neurotrypsin (motopsin)): (TS28, RNA in situ) PMID:10095086
- Reg3b (regenerating islet-derived 3 beta): (TS27, RNA in situ) PMID:21681751
- Reln (reelin): (TS28, RNA in situ) PMID:9182958
- Serpinb6a (serine (or cysteine) peptidase inhibitor, clade B, member 6a): (TS28, RNA in situ) PMID:9875564
- Sncg (synuclein, gamma): (TS28, immunohistochemistry) PMID:14585981; (TS27, immunohistochemistry) PMID:14585981
- Stx12 (syntaxin 12): (TS28, immunohistochemistry) PMID:12172780
- Sv2a (synaptic vesicle glycoprotein 2a): (TS28, immunohistochemistry) PMID:23937191; (TS27, immunohistochemistry) PMID:23937191
